Organism: Bos taurus
Source: Gene Ontology annotations
Aspect: biological process
Evidence codes: IEA electronic annotation

Genes annotated directly (3):
- JAK2 (Janus kinase 2): involved in, IEA
- KAT8 (lysine acetyltransferase 8): involved in, IEA
- KLF4 (KLF transcription factor 4): involved in, IEA

GO term: post-embryonic hemopoiesis
The stages of blood cell formation that take place after completion of embryonic development.
Identifier: GO:0035166
Synonyms: post-embryonic haemopoiesis
Parent terms: is a hemopoiesis; part of post-embryonic development
